# THAP2 (THAP domain containing 2)

Organism: Homo sapiens
Source: ChEA3 tissue library, circulatory
Content: genes co-expressed with the factor in samples of this tissue

Co-expressed genes (300):
CTD-2014B16.2, RP11-566K19.12, RP11-118F2.2, RP11-631M6.2, TMEM52B, APOBEC3H, CRTAM, RP11-331G2.6, RP3-399J4.2, GPR84, AC073325.2, DOK2, FUT6, HSPE1P7, FTH1P10, COXFA4P2, RP11-157L10.1, AC004824.1, AC004824.2, NAMPTP1, AC015977.5, BICDL1, RP11-57G10.1, RP11-425L10.1, GNG5P3,
RPL35P8, CARM1LP, RPS27P15, RP11-366L18.1, AC013429.4, RP11-115D7.3, DSG3, SH2D1A, AC093106.4, RPL23AP8, RPL21P42, RP11-34P1.4, LPAL2, AC111200.2, RP11-360D2.2, RP11-10G12.2, AC096649.1, IL1RN, RBM48, AC017079.4, GZMH, AC005786.3, RP13-235E23.1, ACER1, AC007881.4,
APOC1P1, RPL23AP44, RPL34P33, CFHR3, BEND2, RP3-455J7.3, RPS29P6, PSMA6P2, RPL34P23, CTD-2583A14.1, TAGAP, FRG1KP, RP11-389O22.5, RP1-6P5.2, RP5-1056L3.3, FTH1P11, PDCD5P2, RP11-510M2.7, SEM1P1, RP11-147K6.2, ELOBP1, RP11-175B9.3, LYPD3, RP11-25H11.1, RP1-95L4.3,
RPL21P126, RP11-216P16.6, RPL36AP53, EOMES, AC004938.5, FTH1P4, AC006445.7, CTC-550B14.1, RP11-447H19.4, RPL35P9, CYP2W1, RP11-318G8.1, RP11-463H24.1, RPL27AP, RP11-191L9.5, RP11-804M7.1, IL2RB, PSTPIP1, RPS17P8, RP11-124G5.1, RP11-360O19.5, MYL6P1, NIFKP3, AC072052.7, RPL23AP46,
RP11-104C4.6, RP11-764I5.1, RPL31P59, RPL10AP5, FAM133DP, RP11-734C14.2, TP53AIP1, RPS27P23, AL121657.4, RPL21P6, RPL23AP3, RP13-130D24.1, RPL37P23, RP11-213N20.1, AC093716.1, RP13-580B18.1, TNFRSF4, ARHGAP9, C2orf80, RP11-343B5.1, TMPRSS7, DUSP2, RP11-166B14.1, AC083863.5, RP11-216N21.1,
RP11-563H6.1, AC098828.3, RPL21P103, RPL21P13, RP11-57G22.1, HIGD1AP10, RPL21P107, RPS12P24, RP11-434J24.2, AC068538.2, RP11-108B14.4, RPL21P40, RP11-451M19.2, CH17-472G23.2, CYCSP46, RPL39P, RP1-102E24.9, RPL41P2, RP11-120J4.1, AL691477.1, FLJ42102, RP11-321A17.3, MRNIP, HNF1A, TMEM210,
AL928654.7, RP11-72H11.1, RP11-291H24.1, AC097713.5, RP11-438P9.1, CTD-2301A4.1, RP11-501C14.9, C3AR1, ALOX5AP, RP11-165H4.2, LYLDT1, AC079354.6, CDH18, RP11-254A17.1, ZAP70, CFAP52, RPL21P23, RPL23AP12, COX7A2P2, AC005086.1, RP3-454G6.2, MGC2752, AC009302.2, TIGIT, RP11-666A8.11,
SAMSN1, AP000687.1, USP9YP3, RPL7P29, RP11-112N23.1, CTD-3214H19.12, AL353898.1, AC016691.2, ARPC3P5, HCST, RPL29P25, PA2G4P4, RPL36AP55, FTH1P3, RPS20P32, CTC-463N11.1, RPS3P1, GADD45G, GALNTL5, CELA2A, RP11-440E5.1, RPL23AP41, AC012671.2, EIF4A1P13, RP11-481E4.1,
HLA-DRA, AC010677.5, RP11-452K12.6, RP11-275I14.2, RPL21P129, BEST2, RP11-715I4.1, RP4-570O12.2, RPL21P7, DBIP1, RP1-232L24.1, TPT1P1, AC006445.6, SYF2, HCK, XXBAC-BCX105G6.12, SP140, AC005262.4, PCDH11X, RP11-195C7.2, RP11-364M6.1, SLC6A11, FGR, EDARADD, RPL18P13,
FAM204BP, APOC2, AF165138.7, S100A8, CD52, RP11-546B8.3, CDC42P6, GSTP1P1, RP11-157F20.1, AC090154.1, RP11-690D19.1, CALCB, ARL6IP1P3, S100A9, EIF5P1, RP11-641C17.1, RP11-344H11.5, ZEB2P1, RP3-393E18.1, NPM1P33, RP11-496H15.2, CFHR1, RP11-436J20.1, RPL23AP91, NPM1P48,
NPM1P2, ADA, DTHD1, FAR2P3, RPSAP24, PDCD1, RPS12P2, RP11-183C12.1, RP11-544A12.5, RP11-502F1.2, HLA-DRB2, RP11-112N19.2, SLC52A1, P2RY8, RP11-1079K10.1, PIWIL3, AB019441.29, AC007347.1, FCER1A, TRGV2, RP1-15D7.1, RPL32P28, RP11-351E7.2, CCL15, EIF1P3,
TRPM6, CTD-3141N22.1, HSPE1P6, CCR6, STAT4, FTLP6, TMEM239, RP11-34P1.2, PIWIL1, RPL10AP3, ARMH1, AC013429.5, RPL3P13, AC079834.1, TNFRSF18, UBBP3, UBBP1, RP11-270C12.3, RP11-345J4.6, RP11-330L19.2, RP4-612B18.1, KBTBD8, CTD-2027G2.1, RP3-423B22.5, GPR171
